positive regulation of very-low-density lipoprotein particle remodeling
Gallus gallus, Gene Ontology annotations

Any process that increases the rate, frequency or extent of very-low-density lipoprotein particle remodeling. Very-low-density lipoprotein particle remodeling is the acquisition, loss or modification of a protein or lipid within a very-low-density lipoprotein particle, including the hydrolysis of triglyceride by hepatic lipase or lipoprotein lipase and the subsequent loss of free fatty acid.

Identifier: GO:0010902
Synonyms: positive regulation of very-low-density lipoprotein particle remodelling; positive regulation of VLDL remodeling; positive regulation of VLDL remodelling
Parent terms: is a regulation of very-low-density lipoprotein particle remodeling; is a positive regulation of cellular component organization; is a positive regulation of multicellular organismal process
Regulates: positively regulates very-low-density lipoprotein particle remodeling
Aspect: biological process
Evidence codes: IEA electronic annotation

Genes annotated directly (1):
- APOA5 (apolipoprotein A5): involved in, IEA
